PMC5302127-NIHMS832530-supplement-supp table4.xlsx-CSNK1A1-ANKRD52 Double KO-Supplementary Table 4 RNA-seq Results From WT And ANKRD52 CSNK1A1 Double KO Cells CSNK1A1
Homo sapiens, Enrichr library Rummagene kinases

Study: PMC5302127
Set type: gene sets mined from supplementary tables of open-access papers
Resource: https://rummagene.com/

Genes (1060):
LGALS9, MACC1, NOS1AP, COL16A1, PSG9, AKR1C4, CPQ, SNTB1, KIFAP3, HOXB5, GAB4, HOXB8, STON2, DCLK1, OBSL1, GPR55, TRIM29, FICD, OVOL2, ABHD12, VSIR, LCP1, CYP26A1, UTP20, LHFPL6,
SNCG, CREB5, DDR1, IL20RB, OSGIN1, CCN2, PACSIN2, SCARA3, CASP4, GGT1, ACTN4, LRBA, FOLR1, CA11, ZNF595, JAZF1, FOXJ1, ZMYND15, PTCH1, ELF1, TNFRSF18, IL1RN, FGF2, ALDH1L2, TCN2,
TRIB1, MSX1, LCK, ARAP2, KRT8, CCDC85B, IFIT3, SGCE, IRF7, KIAA1217, TNFSF18, PTPN14, CPED1, ARL4C, GAD1, SATB2, ABLIM1, SLC7A7, APOBEC3G, IL1RAP, LMO2, MMP14, APOBEC3H, SERPINA1, NPNT,
TLR3, MIMS2, C1R, CLOCK, CTDSPL, FHOD3, RIMS2, ANKRD1, LCN2, FAM13B, WIPI1, TENM3, PRICKLE1, FKBP5, IDH1, TNFRSF10B, MYO15B, CLIP3, LAMA4, ACAT2, SULT2B1, ICAM5, MYL2, DPYSL2, GPX2,
TIGAR, WNT11, OLFML3, HAS2, VIPR1, NOSTRIN, NRP2, DSC2, FGF19, POPDC1, IL17RD, IQGAP2, RGCC, SYT1, NUAK2, PRRT2, ABHD12B, MICAL2, AP3S1, SNAI2, SCG2, MAN1A1, HPSE2, SLC9A9, FAM169A,
KDELR3, SLC27A2, SERINC2, TRABD2B, DBP, GPR161, SLC1A3, LFNG, FOXD1, HNF4A, CAPN6, TOR1AIP2, DCUN1D3, PTAFR, TUBA1A, SPTBN5, MINDY2, SLC2A1, CXXC4, GIPR, OSBPL3, ATP5MC1, SQLE, ZNF716, SMAD7,
ATOH8, NATD1, ERRFI1, PCSK5, ARL4D, EEIG1, ATOX1, LIPG, CHD3, PHLPP1, NPW, S100A11, ARL14EPL, SYCE1L, LPP, SIPA1L2, SLPI, ARL4A, CHST6, MEIS2, GARIN5A, ZCCHC12, LGI3, SCNN1A, ATXN1,
NDFIP1, BTBD3, SULF2, PCSK9, GOLIM4, POF1B, TCF12, INHBB, ENTREP2, GAL3ST4, ADAMTS16, AJM1, TMTC2, DSG4, LIMS2, CD68, LYZ, SPTSSB, CAT, LRRC49, UPK1A, SMPDL3A, UNC5B, GGTLC1, RAET1E,
RPS6KA5, FRMD4B, GGTLC3, SDC4, ODAD2, RBP1, ZNF423, DPEP1, SH3KBP1, CRYBG2, NR3C1, KIF21B, LOXL3, LIF, MAP4K5, EGR3, SEMA3B, FBLN5, LIMK2, PDE7B, L1CAM, DOK7, NEURL1B, PLCXD2, ACOX2,
TGFA, BHLHE40, CYP2J2, KATNIP, DNAJB2, SEMA3E, RUNX2, EVA1A, SAT1, INPP5F, SEZ6L2, ADGRG6, PHLDA2, REP15, SLC25A45, MFSD2A, CALHM3, KIZ, COCH, AKR1C3, PJA1, MAP2, MFSD6, TNFRSF10A, VIL1,
MARCKS, EHF, SYTL2, GM2A, ALDH1A3, ADAMTS14, KLHDC7A, MR1, PRSS12, A4GALT, MYRIP, S100A10, CASS4, DOCK11, CEACAM6, TNFRSF19, SLC52A3, NT5E, MYL9, SHROOM3, SLC12A2, GLS, S100A2, MAML2, SGK1,
COMTD1, HMCN1, SPATS2, CRISPLD2, SSTR5, IRF2BPL, ACVRL1, FLNB, HEATR5A, JADE2, P4HA2, FN3K, PTCHD4, GRIN2C, SERINC5, EDN1, DES, VCAN, KLK6, NES, NR2F2, SREBF2, VTCN1, ZNRF3, SLC16A4,
MINDY1, ALOX5, ZCCHC18, ZDHHC20, CLSTN2, LGALS9B, FGF18, ACER2, SRPX2, SH2D5, NUDT4, FAM3C, MUC13, ARHGAP29, EDA2R, SNX24, NDUFS7, SLCO3A1, ROCK2, ZNF385C, LY6D, KLF15, LAMA1, CCDC28B, HOXB7,
CFH, HDAC9, CLIC5, SYNPO2, GRIP2, ANKRD24, NCMAP, PDCD4, ICAM1, CHRM4, SLC2A3, TNFAIP1, GPR87, ELF5, PSG3, SYNE3, LHX4, TOR1AIP1, GGT3P, NKD1, CD24, NPY1R, LRRC75A, RAMP1, NFIA,
VEZF1, NDNF, TEX19, TTYH3, NCAM1, CYRIA, LAMB3, ATAD3A, GCNT3, SEMA3A, TTC9, GDPD3, ITGB5, FADS1, PRSS33, ERAP1, ZNF395, ZC3H12B, CPM, TMEM160, MACF1, DDX60, FAT2, GPC1, GGT2P,
HEPH, EML1, SHB, JDP2, CYP24A1, SLC2A12, EPHA2, CTSO, SLC16A5, ZNF718, CEACAM1, ZFP36L1, SLC6A20, AHR, SYT8, LAGE3, DTX4, ALPK3, ERI1, HTR7, HS3ST1, SMPD3, STX3, SERPINB8, PLEKHA7,
BAMBI, BMP7, TNNC1, CHCHD10, TMEM42, NPM3, MOXD1, KREMEN2, NLK, CORO1A, DHRS1, ARHGEF37, GDF11, ACSL5, KRT18, DEPP1, TCF7, LRP1B, PRKAA2, KLF5, CAB39, PDK4, SPOCK1, PRAG1, TNFSF15,
CTNNAL1, CSRP2, ADAM11, CXADR, TBC1D9, SELENOP, CLDN3, IGFBP6, PLPP3, IGF2, CXCL3, NOS2, MELTF, ZNF512B, TGFBR3L, DUOXA1, DRAXIN, SLC4A8, PAH, LMO7, LGALS9C, ETV6, NANOS1, ITGA1, CTNNA2,
FSCN1, ZFHX2, CEACAM5, ISM1, FOSL2, TNS4, LSMEM1, PRF1, SERPINB1, PPIL6, PHLDA3, UNC13A, F5, CABP1, RHOU, QSOX1, TGFB2, NEDD9, CASP5, SPTLC3, SYT11, ALDH3A1, SLCO1B3, TREML2, PLEKHG4,
TNFSF9, RAET1L, WNT9A, PARVA, AXL, SPARC, IGDCC3, MEX3A, CCDC85A, ACOXL, MAP1B, TMEM63A, DDN, LVRN, ZNF385A, FRAT2, DHCR7, SOX8, PRRG1, SCD, KCNB2, MACROD1, CACNA1C, GAB2, ADAMTS17,
NQO1, DNAI7, CDK17, SHF, CXCL1, RGS9, EHBP1, TVP23B, BARX2, COL9A2, SERPINA5, UNC13D, FDFT1, B4GALT5, MICAL1, XKRX, CCDC69, OPHN1, DUSP6, MISP, ABCC2, PTK6, ATAD3B, SMCO2, MICALL1,
CYP1A1, ATF3, CD82, ANK1, CLTB, MBNL3, ARHGAP30, MAPK8IP2, NFE2, PCOLCE2, ARHGEF38, HIVEP3, AMIGO3, ABHD8, GCNT2, MSX2, HOXB2, ZP3, SPATA18, CHST7, SLC25A1, FGD6, GPRC5A, PPFIBP1, PRKAG2,
SPNS3, PAQR5, PATJ, CACNA1D, APOBEC3F, TMEM158, MATN2, ANO1, RAET1G, CLDND1, PRKAR2B, INSIG1, CITED1, ANKRD29, PDE5A, PLXNB1, MVD, SLC7A8, AHRR, KCNH3, LCTL, CCSER1, TMEM139, CSNK1A1, SACK1B,
XRCC4, ENC1, ZNF726, P3H2, TFPI, NRG1, SAMD4A, FBLIM1, PLEKHO1, TRIB2, GPER1, NECTIN4, PSG6, LRP2, EGR2, PRICKLE2, PTPN22, CEMIP, FASN, IRS1, ZNF732, LRIG1, DSG3, ALPP, BDKRB2,
SLC44A5, SLC39A8, CARMIL2, VGLL4, FGF9, DNMBP, DKK1, PLA2R1, TMPRSS4, DACT1, TNFRSF10C, COL17A1, ATP5F1D, CYP4F3, APBB2, PDE3B, HEY2, SGPL1, HNF1B, TGM1, CDC42BPA, TSPAN8, CCND1, PSG4, TRNP1,
ZBTB7C, SAMD5, CAPN3, ABTB2, PSG8, PLEKHB1, STK32A, NAALADL2, SLCO1B1, GDF15, TMEM154, MTSS1, TBX3, VGF, ZNF804A, HOXD8, CUTC, FAM50B, RIN2, COL13A1, RGS2, TAGLN, SLC45A1, KIF1A, THBS1,
FOXP2, KRT36, CCDC82, SLC27A5, FRMD3, BRME1, GLIS3, TLL1, TSPAN13, RBM47, TBC1D2, GPAT2, SLC6A9, HEPHL1, METRN, EDAR, ITGB7, LGR6, ZNF90, SLC7A11, MALL, PALLD, OR51B4, TRIM16, GJC1,
FKBP7, STIM1, GGH, CHAC1, STARD4, UCP2, EPS8L3, SOX9, CST6, KRT23, SOX13, ZBTB38, SERPINE1, MBNL1, GCAT, PMP22, SCN3A, PTGS2, GJB1, LHX1, PARM1, PRSS22, HMGCR, EFR3B, LSS,
CPPED1, HOXC6, EFCC1, PLCB3, CTSD, NHSL1, PHOSPHO1, LOXL4, PTGER2, ASIC1, KRT16, LMBRD1, SLC1A5, SAMD11, TVP23C, ZBTB18, TGM2, THSD4, SPNS2, KLHL30, VWF, TINCR, NKAIN1, RDX, MYOM1,
BDH2, RASSF2, ASPHD1, CDK6, ARHGAP24, ARSG, MSLN, LMTK1, PTPRJ, NDRG4, INPP5D, ADGRG1, PCDH19, ADAMTSL4, MYOF, CHST11, PLEKHS1, DUOX1, IL11RA, PCDH1, CNTNAP1, SPRY1, GLI3, MAMDC2, ACTN1,
SECTM1, NR4A3, GNAI1, CD101, CEBPD, ZNF467, PEG10, ATP8B4, CAVIN4, ZNF728, STK17B, LPCAT2, SPOCK3, SYBU, ATL1, PLK2, CTHRC1, CASTOR1, MSMO1, CXCL2, NR2F1, ILDR2, MDM2, NRSN2, TSPAN1,
DPM3, CDKN2A, RCAN2, COX6B2, BIK, KMO, RIPK4, LMCD1, RAB3B, SELL, GGTLC2, TNFRSF1B, GRAMD2B, MAST4, ATP11C, RCN1, SLC2A8, SCN2A, BEAN1, MSH4, KIAA0319, SOX12, ZMAT3, JAG1, PADI1,
KREMEN1, AKR1C1, TNFRSF10D, SACK1A, TGFB1I1, KRT80, RBKS, HSPG2, DNAJC15, LPIN2, BTC, APBA2, CHST5, DSC3, PDGFA, ALS2CL, AXIN2, SP5, CLMP, SHC2, DPPA2, ISL1, FRY, KRT15, MAGED2,
WNT16, ZFHX3, PARD3B, YAP1, DPYSL3, PCDHGA10, DNPH1, EPB41L4A, OSBPL8, PDE3A, SYNE4, TRIM16L, HMGN5, COL4A6, SLC2A14, GATA2, PDLIM1, GREB1L, OPN3, HOXB6, PLCB2, SOSTDC1, CBR3, PROSER2, OMA1,
CSMD3, IFITM3, PDE4D, DNMT3A, MRAS, CCDC9B, TOX, ARHGAP26, GJB5, DNAH3, HES2, HMGCS1, CEACAM7, CHML, WLS, MYO5A, PSG1, SLC5A1, LYPD3, ARHGDIB, SMPD1, SMAD9, ADGRF1, SORBS1, TUBG2,
LIX1L, SIK2, FUCA1, EPSTI1, APOLD1, CD44, TRPV4, DNM3, FSCN2, PIK3R1, RIMKLB, GLCCI1, ASB9, DOCK4, PXK, FHDC1, OTUB2, XDH, CPEB2, SAMD15, EFNB1, DIAPH2, DDIT4L, CDS1, ARHGEF3,
PRSS23, THSD7A, TIPARP, TCF7L2, KRT14, PMEPA1, CPXM1, FMN1, ADRB1, KRT19, NOXO1, CRLF1, FOXQ1, SH3TC1, NOTUM, SUGCT, ZNF490, COL9A3, GRIK2, SOCS6, IGFBP3, TP53INP1, SSBP2, CLDN2, SLC16A6,
APOBEC3B, VMAC, HOXB9, STARD13, IGF2R, TIMP2, GRIP1, PNMA2, ABCA12, ADCY3, HAGHL, IFITM2, TINAGL1, SERPINB5, AKR1C2, TNIK, MGAT5, HBE1, FOXA1, ZNF117, SEC14L2, DUOX2, ALPG, KLK10, RUNX1,
PODNL1, KRT9, SNPH, ZNF217, SIPA1L3, CDH1, SERPINF2, ITIH5, TPRG1, TGFBR3, TIMP3, ABHD2, KRT5, GNG2, SH3TC2, CDIN1, TMEM169, ACAP1, SLCO1B7, CDX2, NEURL1, ECM1, AKAP12, ALPL, CPLX2,
NUDT3, TLR5, DENND2B, NCOA7, PXDN, ST8SIA6, CYP26B1, ITPR1, ANKFN1, BCL2L1, ANXA10, RAB26, GLCE, APOBEC3D, LZTS1, NTSR1, MGAT5B, IFRD1, BPIFB1, CDKN1A, TMEM143, RNF125, PDGFB, CRABP2, MUC16,
SERPINF1, ARFGAP3, TVP23C-CDRT4, F3, KRT13, PBLD, KYAT1, MLEC, SLC7A6, ITGB4, PADI2, ATAD3C, FRMD4A, RBM20, LYRM1, UCN2, ZFP36L2, BCL2L15, ATG12, SLC38A2, MAFB, DYSF, MAP3K8, MPC1, ETV4,
SYTL4, CUEDC1, ZNF708, PSG7, TNC, S100A5, CTSB, FXYD3, ABCC3, CPOX, AMOTL2, SYK, GRB7, PAX8, PRNP, ID4, TAFA2, ARNT2, ZDHHC3, EPB41L1, MLLT11, MVK, NEBL, ALPI, BCAM,
CMTM6, TANK, SLC29A2, SLC36A1, MGAT3, S100A4, CCDC148, KLK7, CNTN1, TMC5
